Organism: Rattus norvegicus
Source: Reactome, Enrichment Map gene sets
Note: members projected from human orthologs

Genes (2):
Gstm4 Ltc4s

Pathway: Biosynthesis of maresin conjugates in tissue regeneration (MCTR)
Identifier: R-RNO-9026762.1
